# Spemann organizer formation at the embryonic shield

Organism: Danio rerio
Source: Gene Ontology annotations
Aspect: biological process
Evidence codes: IGI genetic interaction; IMP mutant phenotype

Formation of the specialized region of the embryonic shield of the embryo that acts as the main signaling center establishing the teleost body plan.

Genes annotated directly (4):
- admp (anti-dorsalizing morphogenic protein): acts upstream of or within, IMP PMID:11748836
- cftr (CF transmembrane conductance regulator): acts upstream of or within, IMP PMID:33063835
- foxh1 (forkhead box H1): acts upstream of or within, IMP PMID:10996071
- tbxta (T-box transcription factor Ta): acts upstream of or within, IGI with fgf4 PMID:32345657; IMP PMID:32345657

Identifier: GO:0060063
Synonyms: Spemann's organizer formation at the embryonic shield; Spemann-Mangold organizer formation at the embryonic shield
Parent terms: is a Spemann organizer formation
